POC1A
Homo sapiens, Harmonizome dataset Pathway Commons Protein-Protein Interactions

POC1 centriolar protein A. POC1 proteins contain an N-terminal WD40 domain and a C-terminal coiled coil domain and are part of centrosomes. They play an important role in basal body and cilia formation. This gene encodes one of the two POC1 proteins found in humans. Mutations in this gene result in short stature, onychodysplasia, facial dysmorphism, and hypotrichosis (SOFT) syndrome. [provided by RefSeq, Sep 2012] (NCBI Entrez Gene Database, 25886)

Link: http://www.ncbi.nlm.nih.gov/gene/25886
Set type: interacting protein
Association: protein-protein associations from low-throughput or high-throughput protein-protein interaction data
Measurement: association by data aggregation

Genes (27):
COG5 COG7 CORO1C EIF4A1 EXOC3 EXOC4 FGFR1OP2 FOLR1 GNAI2 GNG12 HNF4A HSBP1 MISP NRF1 NUDC PKM POC1B PPP1R12A RAI14 RNF168 SPECC1 SQSTM1 STOM TMOD3 TPM1
TPM2 U2AF2
